# single-stranded 3'-5' DNA helicase activity

Organism: Xenopus tropicalis
Source: Gene Ontology annotations
Aspect: molecular function
Evidence codes: IBA biological aspect of ancestor

Catalysis of the reaction: ATP + H2O = ADP + phosphate, in the presence of single-stranded DNA; drives the unwinding of the DNA helix in the direction 3' to 5'.

Genes annotated directly (2):
- mcm6 (minichromosome maintenance complex component 6): contributes to, IBA
- mcm6.2 (minichromosome maintenance complex component 6 gene 2): contributes to, IBA

Identifier: GO:1990518
Parent terms: is a single-stranded DNA helicase activity; is a 3'-5' DNA helicase activity
